mitochondrial membrane
Caenorhabditis elegans, Gene Ontology annotations

Either of the lipid bilayers that surround the mitochondrion and form the mitochondrial envelope.

Identifier: GO:0031966
Parent terms: is a organelle membrane; part of mitochondrial envelope
Child terms with annotated genes: mitochondrial outer membrane (47); mitochondrial inner membrane (200)
Aspect: cellular component
Evidence codes: EXP inferred from experiment; IBA biological aspect of ancestor; IDA direct assay; IEA electronic annotation; ISS sequence or structural similarity

Genes annotated directly (11):
- ced-9 (Apoptosis regulator ced-9): located in, EXP PMID:10688797; EXP PMID:9027313; IEA
- coq-2 (4-hydroxybenzoate polyprenyltransferase, mitochondrial): located in, ISS PMID:12709403
- dct-1 (NIP3 homolog): located in, IDA PMID:11114722
- klp-6 (Kinesin-like protein): located in, IEA; ISS PMID:21693574
- ND4 (NADH dehydrogenase subunit 4): located in, ISS; IEA
- ogdh-1 (2-oxoglutarate dehydrogenase, mitochondrial;oxoglutarate dehydrogenase (succinyl-transferring)): located in, ISS
- phb-1 (Mitochondrial prohibitin complex protein 1): located in, IDA PMID:12794069
- phb-2 (Mitochondrial prohibitin complex protein 2): located in, IDA PMID:12794069
- slfl-3 (Schlafen-like protein 3): located in, EXP PMID:37758951; IEA
- tomm-40 (Mitochondrial import receptor subunit TOM40 homolog): located in, IDA PMID:21264209
- Y82E9BR.3 (ATP synthase c subunit): located in, ISS; IEA

Genes annotated directly: located in, IEA (33):
acds-10 acl-6 asg-1 asg-2 coa-3 cox-10 cox-16 cpt-1 dpy-11 F30F8.9 F56B3.11 kmo-1 letm-1 M05D6.5 ND3 ND6 ndfl-4 R07B7.10 R53.4 sfxn-1.2 sfxn-1.3 sfxn-1.4 sfxn-1.5 sfxn-2 slc-25A29
slc-30A9 slmp-1 sphk-1 T10F2.2 T20D3.6 Y37B11A.3 Y53F4B.14 Y67A10A.7

Genes annotated directly: is active in, IBA (6):
acl-3 ctc-2 eat-3 F32D8.5 sdhb-1 slc-25A37

Further genes annotated to more specific terms (221):
abtm-1, acdh-12, amx-2, ant-1.1, ant-1.2, ant-1.3, ant-1.4, asb-1, asb-2, atad-3, atp-1, atp-2, atp-3, atp-4, atp-5, atp-6, B0035.18, bcs-1, C14B9.10, C14C10.1, C16A3.5, C16C10.1, C33F10.12, C34C12.8, C47E12.2,
C47G2.3, cchl-1, chch-3, cisd-1, clk-1, coa-1, coq-1, coq-3, coq-4, coq-5, coq-6, cox-11, cox-15, cox-18, cox-4, cox-5A, cox-5B, cox-6A, cox-6C, cox-7C, cps-6, crls-1, ctc-1, ctc-3, cyc-1,
CYTB, D2023.6, ddl-3, ddp-1, dhod-1, dif-1, dnj-21, drp-1, ech-1.1, ech-1.2, emre-1, eral-1, F01G4.6, F11C1.7, F17E5.2, F20D6.11, F25B4.7, F25B5.6, F28D9.4, F32B4.2, F43E2.11, F45G2.8, F45H10.2, F49E10.4, F52C9.3,
F54A3.5, F58F12.1, fis-1, fis-2, fndc-1, fzo-1, gas-1, gop-3, haf-1, haf-6, hpo-12, hpo-18, hsp-60, hsp-75, hxk-1, hxk-2, hxk-3, immp-1, immp-2, immt-1, immt-2, isp-1, K02F3.2, K05C4.7, K11H12.8,
K11H3.3, kmo-2, let-721, lgg-1, lpd-5, mcu-1, mev-1, mff-1, mff-2, micu-1, micu-3, miga-1, miro-1, misc-1, moma-1, mpc-1, mpc-2, mrpl-18, mrpl-4, mrps-16, mrps-2, mrps-5, mspn-1, mtch-1, mtg-1,
mtp-18, mtx-1, mtx-2, ncx-9, ND1, ND2, ND5, ndua-12, ndua-13, ndua-2, ndua-5, ndua-7, ndua-8, ndub-10, ndub-11, ndub-2, ndub-3, ndub-5, ndub-7, nduc-2, nduf-2.2, nduf-5, nduf-6, nduv-2, nnt-1,
noa-1, nuaf-3, nuo-1, nuo-3, nuo-6, oxa-1, pde-2, pdr-1, pgam-5, pifk-1B, psd-1, R04F11.2, R04F11.5, R05D3.6, R07E3.4, R07E4.3, rom-5, romo-1, sco-1, scpl-4, sdha-1, sdha-2, sdhd-1, sel-1, sft-1,
sfxn-1.1, sfxn-5, slc-25A10, slc-25A18.1, slc-25A18.2, slc-25A21, slc-25A26, slc-25A46, slc-25A51, spd-3, spg-7, T02H6.11, T05F1.8, T09F3.2, T18D3.9, T27E9.2, timm-17B.1, timm-17B.2, timm-23, tin-10, tin-13, tin-44, tin-9.1, tin-9.2, tomm-20,
tomm-22, tomm-7, tomm-70, tspo-1, ucp-4, ucr-11, vdac-1, vps-13A, vps-13D, W04C9.2, W09G3.7, Y111B2A.2, Y39B6A.34, Y47C4A.1, Y56A3A.22, Y69A2AR.18, Y71F9B.2, Y94A7B.11, ymel-1, ZC262.5, ZK1236.1
